# immunodeficiency 35

Organism: Xenopus laevis
Source: Alliance of Genome Resources disease annotations
Evidence codes: IEA electronic annotation

A primary immunodeficiency disease characterized by increased susceptibility to mycobacterial infection after BCG vaccination and impaired cellular responses to IL-12, IFN-alpha/beta, IL-23, and IL-10 that has material basis in homozygous or compound heterozygous mutation in the TYK2 gene on chromosome 19p13.2.

Associated genes (1):
- tyk2.L (tyrosine kinase 2 L homeolog): implicated via orthology, IEA based on TYK2 (Hsa)

Identifier: DOID:0111989
Synonyms: autosomal recessive HIES with atypical mycobacteriosis; autosomal recessiv HIES with atypical mycobacteriosis; Hyper-IgE Syndrome with Atypical Mycobacteriosis, Autosomal Recessive; IMD35; susceptibility to infection due to TYK2 deficiency; TYK2 Deficiency
Parent terms: is a autosomal recessive disease; is a hyper IgE syndrome; is a primary immunodeficiency disease
